Organism: Homo sapiens
Source: Gene Ontology annotations
Aspect: biological process
Evidence codes: IBA biological aspect of ancestor; IMP mutant phenotype; ISS sequence or structural similarity

Genes annotated directly (4):
- ANLN (anillin, actin binding protein): involved in, IBA
- PDCD6IP (programmed cell death 6 interacting protein): involved in, ISS
- RACGAP1 (Rac GTPase activating protein 1): involved in, IMP PMID:16129829
- RTKN (rhotekin): involved in, IBA

Further genes annotated to more specific terms (4):
IQGAP1, IQGAP2, IQGAP3, PLEC

GO term: actomyosin contractile ring assembly
The process of assembly of a ring composed of actin, myosin, and associated proteins that will function in cytokinesis.
Identifier: GO:0000915
Synonyms: contractile ring assembly; cytokinesis, actomyosin contractile ring assembly
Parent terms: is a assembly of actomyosin apparatus involved in cytokinesis; is a actomyosin contractile ring organization
Child terms with annotated genes: mitotic actomyosin contractile ring assembly (3); actomyosin contractile ring assembly actin filament organization (4)
